Gene set: purine ribonucleotide biosynthetic process (GO:0009152)
Species: Caenorhabditis elegans
Database: WormEnrichr library GO Biological Process GeneRIF Predicted zscore
Set type: genes predicted for the term from their co-expression with genes already linked to it

Genes (200):
aat-5, abts-3, ace-2, acy-3, aex-3, amt-3, apt-9, arcp-1, B0198.3, bug-1, C03H5.6, C26D10.6, C34F6.10, cab-1, camt-1, ccb-1, cdka-1, ceh-18, cest-19, cha-1, che-12, ckr-2, cla-1, clh-2, clip-1,
cpna-5, daf-5, dgk-1, dgk-3, dgk-5, DH11.5, dmsr-1, dmsr-8, dnbp-1, dop-2, dop-5, dpf-1, dyn-1, eat-4, egl-10, egl-19, egl-2, egl-21, egl-8, exc-7, exp-2, F10E7.9, F21D12.3, F28E10.1, F32B5.7,
F54G2.1, F57C7.4, fmil-1, frm-3, frm-8, frpr-9, gar-2, gbb-1, gbb-2, gfrl-1, glb-24, glc-3, gpa-7, gpcp-1, gpr-158, H10E21.5, H11E01.3, hif-1, ida-1, ilcr-1, inx-1, jip-1, jnk-1, jph-1, K02F2.5,
K05F1.6, kcc-2, kcnl-1, kcnl-3, kin-1, kin-2, kin-29, klp-4, kvs-3, lec-3, lev-10, lgc-39, lgc-56, lge-1, lim-9, lin-14, lin-2, madd-4, marc-5, mca-3, mec-1, mef-2, mfsd-6, mgl-2, mgl-3,
mig-39, mpz-1, nca-2, ncs-2, ncx-4, nep-11, nep-2, nep-21, nep-26, nhr-88, nkb-1, nlg-1, nlp-14, npr-16, npr-2, nrsn-1, nrx-1, olrn-1, pde-1, pde-4, pde-6, pdfr-1, pghm-1, pitp-1, plc-1,
pll-1, prhg-1, ptl-1, ptp-1, ptp-3, qui-1, rbf-1, rga-6, rgs-6, rhgf-1, rig-6, rimb-1, rpy-1, sad-1, saeg-1, sbt-1, scd-2, seb-3, shl-1, sipa-1, slo-1, slo-2, snt-4, srsy-2, syd-1,
T04C9.1, T12A7.2, T13H5.1, T23F2.2, T28D6.4, T28D6.5, tag-180, tax-6, tbc-16, tent-5, tmc-1, tmem-132, tom-1, tpa-1, trk-1, trp-2, twk-2, tyra-3, ubc-17, unc-10, unc-103, unc-104, unc-13, unc-14, unc-16,
unc-18, unc-2, unc-25, unc-31, unc-36, unc-41, unc-43, unc-49, unc-53, unc-58, unc-64, unc-7, unc-73, unc-77, unc-79, unc-80, unc-9, VM106R.1, W05F2.7, xbx-5, Y54G2A.26, Y73F8A.5, Y9C2UA.1, ZC581.9, zfh-2
